# Frasier syndrome

Organism: Homo sapiens
Source: Orphanet rare diseases and associated genes

A rare genetic, syndromic glomerular disorder characterized by the association of progressive glomerular nephropathy and 46,XY complete gonadal dysgenesis with a high risk of developing gonadoblastoma.

Associated genes (1):
- WT1 (WT1 transcription factor): disease-causing germline mutation(s), PMID:25623218

Identifier: ORPHA:347
Parent terms: is a Syndrome with 46,XY difference of sex development; is a Disorder with multisystemic involvement and glomerulopathy; is a Polymalformative genetic syndrome with increased risk of developing cancer; is a Syndrome with difference of sex development of gynecological interest
